Relations of Homo sapiens UBXN1 in curated interaction databases, through Pathway Commons

UBXN1 interacts with A1BG (IntAct/BioGRID) [PMID 28514442]; AARSD1 (IntAct/BioGRID) [PMID 28514442, 33961781]; ACAT2 (BioGRID) [PMID 26344197]; ACOT7 (IntAct/BioGRID) [PMID 32296183]; ACVR1 (BIND) [PMID 15761153]; AHCY (IntAct) [PMID 28877994]; AHCYL1 (BioGRID) [PMID 22939629]; ALPP (BioGRID) [PMID 18775313]; AMFR (IntAct/BioGRID) [PMID 18775313]; AQP9 (BioGRID) [PMID 33961781]; ASF1B (IntAct/BioGRID) [PMID 17353931]; ATP6V1A (BioGRID) [PMID 22939629]; ATXN1 (IntAct/BioGRID) [PMID 25959826]; BABAM1 (IntAct/BioGRID) [PMID 19615732]; BAG6 (BioGRID) [PMID 26389662, 29685906]; BARD1 (BioGRID) [PMID 20351172]; BASP1 (BioGRID) [PMID 22863883]; BIRC2 (IntAct/BioGRID) [PMID 18775313, 25681446]; BIRC3 (BioGRID) [PMID 18775313, 25681446]; BMPR1B (BIND) [PMID 15761153]; BRCA1 (BioGRID) [PMID 20351172]; BRD4 (BioGRID) [PMID 32416067]; BTBD1 (IntAct/BioGRID) [PMID 26186194, 28514442, 33961781]; BTBD2 (IntAct/BioGRID) [PMID 18775313]; BTBD9 (IntAct/BioGRID) [PMID 26186194, 26389662, 28514442, 33961781].
UBXN1 interacts with CAPN2 (BioGRID) [PMID 22863883]; CASP4 (IntAct) [PMID 17353931]; CCDC102B (IntAct/BioGRID) [PMID 28514442]; CD81 (BioGRID) [PMID 23463506]; CDK4 (IntAct/BioGRID) [PMID 17353931]; CDK5R1 (IntAct/BioGRID) [PMID 28514442]; CFTR (IntAct/BioGRID) [PMID 26618866, 36012204]; CLNS1A (BioGRID) [PMID 22939629]; CSE1L (BioGRID) [PMID 22939629]; CTLA4 (BioGRID) [PMID 33961781]; CTPS1 (BioGRID) [PMID 22863883]; CTTN (IntAct) [PMID 28877994]; CUL1 (IntAct/BioGRID) [PMID 18775313, 28152074, 34237211]; CUL2 (IntAct/BioGRID) [PMID 18775313, 21145461]; CUL3 (IntAct/BioGRID) [PMID 18775313]; CUL4A (BioGRID) [PMID 36688959]; CYLD (BioGRID) [PMID 29291351]; DCAF6 (BioGRID) [PMID 36688959]; DCTN1 (IntAct) [PMID 32814053]; DDB1 (IntAct/BioGRID) [PMID 18775313]; DENR (BioGRID) [PMID 22863883]; DNAJB11 (BioGRID) [PMID 22939629]; DSC1 (BioGRID) [PMID 26389662]; DSG1 (BioGRID) [PMID 26389662]; DUSP6 (BioGRID) [PMID 27432908].
UBXN1 interacts with E2F1 (IntAct) [PMID 20195357]; E2F4 (BioGRID) [PMID 35253629]; EEF1AKMT3 (BioGRID) [PMID 33961781]; EGLN3 (BioGRID) [PMID 26972000]; EHHADH (IntAct) [PMID 32296183]; EMILIN1 (IntAct/BioGRID) [PMID 28514442, 33961781]; ENTREP1 (IntAct/BioGRID) [PMID 25416956]; FAF1 (BioGRID) [PMID 26389662]; FAF2 (BioGRID) [PMID 26389662]; FAS (BioGRID) [PMID 34917906]; FBXO32 (BioGRID) [PMID 33462405]; GAR1 (BioGRID) [PMID 26389662]; GET3 (BioGRID) [PMID 29685906]; GET4 (BioGRID) [PMID 26389662, 29685906]; GMCL2 (BioGRID) [PMID 33961781]; HDAC8 (BioGRID) [PMID 26389662]; HIF1A (BioGRID) [PMID 18775313]; HK1 (BioGRID) [PMID 22863883]; HMGB1 (IntAct/BioGRID) [PMID 31694235]; HMGB3 (BioGRID) [PMID 22863883]; HOMER2 (BioGRID) [PMID 15944415]; HSCB (IntAct/BioGRID) [PMID 28380382]; HSPA5 (BioGRID) [PMID 22863883]; HSPA8 (BioGRID) [PMID 32687490]; HSPB1 (IntAct) [PMID 32814053].
UBXN1 interacts with HSPB7 (IntAct) [PMID 32296183]; HUWE1 (IntAct/BioGRID) [PMID 18775313]; IGBP1 (BioGRID) [PMID 22939629]; INS (BioGRID) [PMID 32457219]; ISG15 (BioGRID) [PMID 34599178]; JUP (BioGRID) [PMID 26389662]; KBTBD7 (IntAct/BioGRID) [PMID 18775313, 33990333]; KCTD10 (IntAct/BioGRID) [PMID 26186194, 26389662, 28514442, 33961781]; KIF1B (IntAct) [PMID 32814053]; KLHL10 (IntAct/BioGRID) [PMID 28514442]; KLHL12 (IntAct/BioGRID) [PMID 18775313]; KLHL22 (IntAct/BioGRID) [PMID 18775313]; KLRG2 (IntAct/BioGRID) [PMID 28514442]; LMNA (IntAct) [PMID 32814053]; LY86 (BioGRID) [PMID 33961781]; MAGED1 (BioGRID) [PMID 26389662]; MAP4K1 (BioGRID) [PMID 32640226]; MAPT (IntAct) [PMID 35063084]; MARCHF7 (IntAct/BioGRID) [PMID 26186194, 28514442, 33961781]; MAVS (BioGRID) [PMID 23545497]; MAX (BIND) [PMID 12808131]; MCC (IntAct) [PMID 17353931]; MCM2 (BioGRID) [PMID 25963833]; MCTS1 (BioGRID) [PMID 22863883]; MID2 (IntAct/BioGRID) [PMID 26186194, 28514442, 33961781].
UBXN1 interacts with MYC (BIND/BioGRID) [PMID 12808131, 29467282]; MYO6 (BioGRID) [PMID 26389662]; NAPA (IntAct) [PMID 28877994]; NAPG (IntAct) [PMID 28877994]; NPLOC4 (IntAct/BioGRID) [PMID 18775313, 35831314]; NPTN (BioGRID) [PMID 22939629]; NR2C2 (BioGRID) [PMID 30463901]; NSFL1C (BioGRID) [PMID 22863883, 35552390]; NXF1 (BioGRID) [PMID 22658674]; OPTN (BioGRID) [PMID 31723608, 33545068]; PAFAH1B1 (BioGRID) [PMID 22863883]; PHGDH (IntAct) [PMID 28877994]; PIH1D1 (BioGRID) [PMID 28515276]; PIPSL (BioGRID) [PMID 22939629]; PJA2 (IntAct/BioGRID) [PMID 18775313]; PLA2G4A (IntAct/DIP/BioGRID) [PMID 18330356]; PLAA (IntAct/BioGRID) [PMID 18775313, 22863883, 25416956, 32296183]; PLEKHA4 (BioGRID) [PMID 31091453]; PLEKHA7 (IntAct) [PMID 28877994]; PLPBP (BioGRID) [PMID 22863883]; POLR3C (IntAct/BioGRID) [PMID 32296183]; PPP1CB (BioGRID) [PMID 26389662]; PPP1R7 (BioGRID) [PMID 26389662]; PRKCB (IntAct/BioGRID) [PMID 31980649]; PRKN (IntAct/BioGRID) [PMID 32814053, 33966597, 35256949].
UBXN1 interacts with PRPF19 (BioGRID) [PMID 26344197]; PRPS2 (BioGRID) [PMID 26389662]; PRPSAP2 (BioGRID) [PMID 26389662]; PSMA1 (BioGRID) [PMID 26389662]; PSMC3 (IntAct/BioGRID) [PMID 26186194, 28514442, 33961781]; PSMD4 (BioGRID) [PMID 15362974]; PTEN (BioGRID) [PMID 32249768]; PTGES3L-AARSD1 (IntAct/BioGRID) [PMID 28514442, 33961781]; RAD23A (IntAct/BioGRID) [PMID 32296183]; RBX1 (BioGRID) [PMID 28152074]; RECQL4 (BioGRID) [PMID 29229926]; RLIM (IntAct/BioGRID) [PMID 18775313, 26389662]; RNF11 (IntAct) [PMID 32814053]; RNF126 (BioGRID) [PMID 29685906]; RNF43 (BioGRID) [PMID 35676246]; RPA1 (BioGRID) [PMID 22939629]; RPA2 (BioGRID) [PMID 22939629]; RPA3 (BioGRID) [PMID 22939629]; RPN1 (IntAct) [PMID 28877994]; RPRD1B (IntAct) [PMID 28877994]; RPSA (IntAct) [PMID 28877994]; RRBP1 (IntAct) [PMID 28877994]; RSPRY1 (IntAct) [PMID 28877994]; S100A16 (BioGRID) [PMID 22939629]; SAFB (IntAct) [PMID 28877994].
UBXN1 interacts with SDC4 (IntAct) [PMID 28877994]; SEC13 (IntAct) [PMID 28877994]; SEC22B (BioGRID) [PMID 22939629]; SEC23A (IntAct) [PMID 28877994]; SEC23B (IntAct) [PMID 28877994]; SEC24C (IntAct) [PMID 28877994]; SEH1L (IntAct) [PMID 28877994]; SEMA7A (IntAct) [PMID 28877994]; SEPHS1 (IntAct) [PMID 28877994]; SEPTIN2 (IntAct) [PMID 28877994]; SEPTIN7 (IntAct) [PMID 28877994]; SERBP1 (BioGRID) [PMID 33961781]; SERPINH1 (IntAct) [PMID 28877994]; SET (IntAct) [PMID 28877994]; SETD1A (IntAct) [PMID 28877994]; SF1 (IntAct) [PMID 28877994]; SFPQ (IntAct) [PMID 28877994]; SGF29 (IntAct) [PMID 28877994]; SGTA (IntAct/BioGRID) [PMID 28877994, 29685906]; SH3GL1 (IntAct) [PMID 28877994]; SH3KBP1 (IntAct) [PMID 28877994]; SHKBP1 (IntAct/BioGRID) [PMID 26186194, 28877994, 33961781]; SHTN1 (BioGRID) [PMID 22939629]; SIPA1L3 (IntAct) [PMID 28877994]; SLBP (IntAct) [PMID 28877994].
UBXN1 interacts with SMAD1 (BIND) [PMID 15761153]; SMARCB1 (IntAct) [PMID 30108113]; SMN1 (IntAct) [PMID 28877994]; SMN2 (IntAct) [PMID 28877994]; SMTN (IntAct) [PMID 28877994]; SMURF1 (BIND) [PMID 15761153]; SNCA (IntAct) [PMID 32814053]; SNRNP70 (IntAct) [PMID 28877994]; SNW1 (IntAct) [PMID 28877994]; SNX9 (IntAct) [PMID 28877994]; SORBS1 (IntAct) [PMID 28877994]; SORBS2 (IntAct) [PMID 28877994]; SPDL1 (BioGRID) [PMID 26344197]; SPINT1 (IntAct) [PMID 28877994]; SPRTN (BioGRID) [PMID 22902628]; SPTAN1 (IntAct) [PMID 28877994]; SPTBN1 (IntAct) [PMID 28877994]; SQSTM1 (IntAct/BioGRID) [PMID 26389662, 28877994]; SRC (IntAct) [PMID 28877994]; SRPK1 (BioGRID) [PMID 36736316]; SRRM2 (IntAct) [PMID 28877994]; SRRT (IntAct) [PMID 28877994]; SSR1 (IntAct) [PMID 28877994]; STK26 (BioGRID) [PMID 22863883]; STOML2 (IntAct) [PMID 28877994].
UBXN1 interacts with STON2 (IntAct) [PMID 28877994]; SULT1A1 (BioGRID) [PMID 22939629]; TAF1 (BIND) [PMID 12808131]; TAF9 (IntAct) [PMID 20195357]; TAGLN (IntAct) [PMID 32774160]; TAGLN3 (BioGRID) [PMID 26344197]; TCAF1 (IntAct/BioGRID) [PMID 26186194, 28514442, 33961781]; TGFBR1 (BIND) [PMID 15761153]; TNFAIP1 (IntAct/BioGRID) [PMID 26186194, 26389662, 28514442, 33961781]; TNFRSF1B (BioGRID) [PMID 33961781]; TRA (BioGRID) [PMID 27785701]; TRIM39 (IntAct/BioGRID) [PMID 25416956]; TRIM67 (BioGRID) [PMID 36215168]; TRNT1 (BioGRID) [PMID 22863883]; TTC1 (BioGRID) [PMID 22939629]; TUBB2A (BioGRID) [PMID 22863883]; TUFM (BioGRID) [PMID 22863883]; TWF1 (BioGRID) [PMID 22939629]; TWF2 (BioGRID) [PMID 22863883]; TXNDC5 (BioGRID) [PMID 22939629]; TXNRD1 (BioGRID) [PMID 22863883]; UBC (BioGRID) [PMID 15362974, 18775313, 19285159, 20351172, 21135095, 28190767 and 3 more]; UBE2A (BioGRID) [PMID 26344197]; UBE2C (BioGRID) [PMID 22939629]; UBE2I (BioGRID) [PMID 25416956].
UBXN1 interacts with UBE2L3 (BioGRID) [PMID 22939629]; UBE2V2 (BioGRID) [PMID 22939629]; UBE3A (IntAct/BioGRID) [PMID 18775313]; UBE4B (IntAct/BioGRID) [PMID 18775313]; UBL4A (BioGRID) [PMID 26389662, 29685906]; UBQLN1 (IntAct/BioGRID) [PMID 22939629, 25416956]; UBQLN2 (IntAct/BioGRID) [PMID 32296183, 33277362]; UBQLN4 (BioGRID) [PMID 22939629]; UBR1 (IntAct/BioGRID) [PMID 18775313]; UBR2 (IntAct/BioGRID) [PMID 18775313]; UBR4 (IntAct/BioGRID) [PMID 18775313]; UBR5 (IntAct/BioGRID) [PMID 18775313]; UBXN6 (BioGRID) [PMID 33961781]; UBXN7 (BioGRID) [PMID 26389662]; UFC1 (BioGRID) [PMID 22939629]; UFD1 (IntAct/BioGRID) [PMID 18775313, 35831314]; UFM1 (BioGRID) [PMID 22939629]; UNC45A (BioGRID) [PMID 22939629]; UNK (BioGRID) [PMID 22939629]; USP32 (IntAct/BioGRID) [PMID 19615732]; USP34 (BioGRID) [PMID 22939629]; USP47 (IntAct/BioGRID) [PMID 26186194, 28514442, 33961781]; USP9X (BioGRID) [PMID 22939629]; VAMP2 (BioGRID) [PMID 22939629]; VCP (IntAct/BioGRID) [PMID 15362974, 18775313, 21135095, 25416956, 26389662, 27785701 and 2 more].
UBXN1 interacts with VCPIP1 (IntAct/BioGRID) [PMID 18775313]; VPS4B (BioGRID) [PMID 22939629]; VTA1 (BioGRID) [PMID 22939629]; WDR20 (IntAct/BioGRID) [PMID 19615732]; WFS1 (IntAct) [PMID 32814053]; YAF2 (IntAct/BioGRID) [PMID 28514442, 33961781]; YWHAE (BioGRID) [PMID 22863883]; ZFYVE19 (BioGRID) [PMID 22939629]; ZNRD2 (BioGRID) [PMID 22939629]; ZPR1 (BioGRID) [PMID 22939629]; ZRANB1 (BioGRID) [PMID 35944360].
UBXN1 is in a complex with NPLOC4 (IntAct) [PMID 14681455, 18775313, 33712450, 36825201]; UFD1 (IntAct) [PMID 14681455, 18775313, 33712450, 36825201]; VCP (IntAct) [PMID 14681455, 18775313, 33712450, 36825201].